Disease: meningitis
Species: Drosophila melanogaster
Database: Alliance of Genome Resources disease annotations
Description: A central nervous system disease that is characterized by an inflammation of the pia-arachnoid meninges. It can be caused by growth of bacteria, fungi, or parasites within the subarachnoid space or by the growth of bacteria or viruses within the meningeal or ependymal cells.
Identifier: DOID:9471
Synonyms: meningitides; pachymeningitides; pachymeningitis
Parent terms: is a central nervous system disease; is a Inflammation
Child terms with annotated genes: bacterial meningitis (25)
Evidence codes: IEA electronic annotation

Associated genes (8):
- Cht10 (Chitinase 10): marker via orthology, IEA based on Chi3l1 (Rno)
- Cht11 (Chitinase 11): marker via orthology, IEA based on Chi3l1 (Rno)
- Cht7 (Chitinase 7): marker via orthology, IEA based on Chi3l1 (Rno)
- Cht9 (Chitinase 9): marker via orthology, IEA based on Chi3l1 (Rno)
- Idgf3 (Imaginal disc growth factor 3): marker via orthology, IEA based on Chi3l1 (Rno)
- Idgf4 (Imaginal disc growth factor 4): marker via orthology, IEA based on Chi3l1 (Rno)
- Idgf5 (Imaginal disc growth factor 5): marker via orthology, IEA based on Chi3l1 (Rno)
- Ih (I[[h]] channel): marker via orthology, IEA based on Hcn1 (Rno), Hcn2 (Rno)

Further genes annotated to more specific terms (19):
CG9095, Toll-9, Parp1, Ace, Spn27A, Idgf2, dl, CG13950, Est-P, galectin, Tehao, Idgf6, CG4757, Dif, Jhedup, pll, Idgf1, Tl, Tace
